GO term: glutathione transferase activity
Species: Schizosaccharomyces pombe
Database: Gene Ontology annotations
Description: Catalysis of the reaction: RX + glutathione = an S-substituted glutathione + a halide anion + H+.
Identifier: GO:0004364
Synonyms: glutathione conjugation reaction
Parent terms: is a transferase activity, transferring alkyl or aryl (other than methyl) groups
Aspect: molecular function
Evidence codes: IBA biological aspect of ancestor; IDA direct assay; IEA electronic annotation; IMP mutant phenotype

Genes annotated directly (6):
- gst1 (glutathione S-transferase Gst1): enables, IMP PMID:11513961; IMP PMID:12063243; IEA; IBA
- gst2 (glutathione S-transferase Gst2): enables, IMP PMID:11997110; IMP PMID:12063243; IEA; IBA
- gst3 (glutathione S-transferase Gst3): enables, IMP PMID:12063243; IDA PMID:12151111; IMP PMID:12151111; IEA; 1 more
- gst4 (glutathione S-transferase): enables, IEA; IBA
- SPBC460.02c: enables, IEA
- SPOM_SPCC1183.02 (glutathione S-transferase): enables, IEA
